# PSMD11

Organism: Homo sapiens
Source: miEAA, miRTarBase mature

microRNAs (62):
hsa-miR-6810-3p hsa-miR-141-3p hsa-miR-4668-5p hsa-miR-6888-5p hsa-miR-6743-5p hsa-miR-744-5p hsa-miR-744-3p hsa-miR-331-3p hsa-miR-8085 hsa-miR-3613-3p hsa-miR-92a-3p hsa-miR-4688 hsa-miR-940 hsa-miR-6788-5p hsa-miR-6129 hsa-miR-877-5p hsa-miR-1286 hsa-miR-4476 hsa-miR-6760-5p hsa-miR-6731-5p hsa-miR-4510 hsa-miR-324-5p hsa-miR-6778-5p hsa-miR-4728-5p hsa-miR-93-5p
hsa-miR-5703 hsa-miR-6801-3p hsa-miR-6878-5p hsa-miR-6133 hsa-miR-30c-1-3p hsa-miR-1253 hsa-miR-4768-3p hsa-miR-765 hsa-miR-4254 hsa-miR-605-3p hsa-miR-3184-5p hsa-miR-6130 hsa-miR-16-5p hsa-miR-877-3p hsa-miR-10b-5p hsa-miR-873-5p hsa-miR-6127 hsa-miR-30c-2-3p hsa-miR-449b-3p hsa-miR-142-3p hsa-miR-4481 hsa-miR-4722-5p hsa-miR-766-5p hsa-miR-200a-3p hsa-miR-6515-5p
hsa-miR-6876-5p hsa-miR-6873-5p hsa-miR-1233-5p hsa-miR-4434 hsa-miR-4516 hsa-miR-4308 hsa-miR-1236-3p hsa-miR-320a-3p hsa-miR-423-5p hsa-miR-4433b-3p hsa-miR-98-5p hsa-miR-4745-5p
